UPF1 HepG2
Homo sapiens, ENCODE eCLIP, as collected in the RBP Gene Set Collection v1.0

Content: genes whose RNA carries reproducible eCLIP peaks of the protein in the named cell line

Bound RNAs (2574):
AACS, AAMP, AAR2, AARS2, ABAT, ABCA1, ABCA2, ABCC1, ABCC6, ABCD1, ABCF1, ABHD12, ABHD14B, ABHD2, ABHD4, ABHD6, ABHD8, ABL1, ACACA, ACADS, ACADSB, ACAP3, ACBD4, ACIN1, ACLY,
ACOX1, ACP1, ACSF3, ACSL3P1, ACSS2, ACSS3, ACTB, ACTG1, ACTN1, ACTN4, ACTR1A, ACTR1B, ACTR2, ACVR1B, ACVR2B, ADAP1, ADAR, ADCY6, ADCY9, ADD1, ADGRD1, ADGRE5, ADGRG1, ADGRG6, ADI1,
ADIPOR2, ADISSP, ADM, ADO, ADORA2A, ADPRS, ADRA2C, AEN, AFG3L2, AFMID, AGAP1, AGFG2, AGMAT, AGO1, AGO2, AGPAT1, AGPAT2, AGPAT3, AGRN, AGT, AGTRAP, AGXT, AHCY, AHNAK, AHR,
AHSG, AIF1L, AIFM2, AIG1, AIRIM, AJUBA, AK3, AK4, AKAP1, AKIRIN1, AKT1, AKT1S1, AKT2, ALAD, ALCAM, ALDH18A1, ALDH1B1, ALDH3A2, ALDH4A1, ALDH5A1, ALDH6A1, ALDOC, ALG1, ALG12, ALG9,
ALKBH5, AMBRA1, AMFR, AMN, AMPD2, ANAPC16, ANGEL1, ANGPTL4, ANGPTL8, ANKHD1-DT, ANKRD11, ANKRD40, ANKRD52, ANKRD65, ANKRD9, ANKS1A, ANKS4B, ANO10, ANO6, ANO8, ANPEP, ANXA6, AOC3, AP1B1, AP1G1,
AP1M1, AP1S1, AP2A2, AP2B1, AP2S1, AP3D1, AP3S2, AP5S1, AP5Z1, APH1A, APLP2, APMAP, APOA5, APOBEC3C, APOBEC3F, APOC3, APOL1, APOL2, APOL6, APOOL, AQP3, ARAP1, ARCN1, ARF1, ARF3,
ARF4, ARF5, ARFGAP1, ARFGAP2, ARFGAP3, ARFGEF2, ARFRP1, ARHGAP1, ARHGAP35, ARHGAP45, ARHGDIA, ARHGEF1, ARHGEF12, ARHGEF16, ARHGEF18, ARHGEF40, ARID3A, ARL2, ARL2-SNX15, ARL4D, ARL6IP1, ARLN, ARMC6, ARMH3, ARPC4,
ARPC4-TTLL3, ARPC5L, ARPIN, ARPIN-AP3S2, ARSA, ARSB, ARSD, ARSI, ARSL, ARVCF, AS3MT, ASAH1, ASB6, ASF1B, ASGR1, ASPH, ASPNAT, ASRGL1, ATAD3A, ATAD3B, ATAD3C, ATF4, ATF6, ATG12, ATG13,
ATG4B, ATG9A, ATP11A, ATP1A1, ATP2A2, ATP2B4, ATP5F1D, ATP6AP1, ATP6V0A1, ATP6V0B, ATP6V0C, ATP6V0D1, ATP6V0E1, ATP6V0E2, ATP6V1E1, ATP7B, ATP8B2, ATRN, ATXN1L, ATXN2L, ATXN7L3, ATXN7L3B, AXIN1, AZGP1, B2M,
B3GALT6, B3GAT3, B3GNT3, B4GALT1, B4GALT2, B4GALT5, B4GALT7, B4GAT1, BAG1, BAHD1, BAIAP2, BAK1, BAP1, BAZ1B, BBC3, BCAM, BCAP31, BCAR1, BCAT1, BCKDHA, BCKDK, BCL2L1, BCL2L2, BCL2L2-PABPN1, BET1L,
BFAR, BHLHE40, BIN3, BIRC5, BKGD, BLCAP, BLOC1S5-TXNDC5, BLTP2, BLTP3A, BMPR1A, BOD1, BOK, BORCS7, BORCS7-ASMT, BPNT1, BPNT2, BRCC3, BRD2, BRD3, BRD4, BRF1, BRI3BP, BSG, BST2, BTBD2,
BTN2A1, BTN3A2, C11orf58, C19orf25, C19orf48P, C1orf115, C1orf198, C1orf226, C1QBP, C1RL, C2CD2L, C2orf72, C2orf74-AS1, C6orf47-AS1, C6orf62, C6orf89, C8orf82, CABIN1, CACFD1, CADM1, CADM4, CALM1, CALM3, CALR, CALU,
CAMK2G, CAMKK2, CANT1, CANX, CAP1, CAPN1, CAPNS1, CAPZB, CARD10, CARHSP1, CARM1, CASC3, CASKIN2, CASP10, CASP2, CASP3, CASP8, CAVIN1, CBFA2T2, CBX1, CBX2, CBX4, CBX6, CBY1, CC2D1A,
CCAR2, CCDC134, CCDC137, CCDC162P, CCDC69, CCDC85C, CCDC86, CCDC97, CCN2, CCND1, CCNF, CCNG2, CCNI, CCT6A, CD151, CD164, CD24, CD276, CD2BP2, CD302, CD320, CD46, CD59, CD68, CD7,
CD99, CD99L2, CDC25A, CDC34, CDC37, CDC42, CDC42EP1, CDC42EP4, CDC50A, CDC5L, CDCA4, CDCA5, CDCA8, CDH1, CDH2, CDIP1, CDIPT, CDK16, CDK18, CDK2, CDK6, CDS2, CEACAM1, CEACAM19, CEBPA,
CEBPZOS, CELF1, CEMIP, CEMIP2, CENPA, CENPB, CENPX, CERS1, CERS2, CERS4, CERS5, CES2, CFL1, CFLAR, CGNL1, CHASERR, CHD2, CHD4, CHD8, CHDH, CHEK1, CHERP, CHFR, CHID1, CHKA,
CHLSN, CHMP1A, CHMP4A, CHMP6, CHMP7, CHPF, CHST13, CHST14, CHST15, CHST3, CHTF8, CIAO1, CIAO3, CIAPIN1, CINP, CITED4, CKAP4, CLASP1, CLCN6, CLCN7, CLDN1, CLDN19, CLDN4, CLIP2, CLN6,
CLN8, CLPB, CLPTM1, CLPX, CLSTN1, CLSTN3, CLUH, CMBL, CMIP, CMTM3, CMTM4, CMTM6, CMTM7, CMTR1, CNBP, CNDP2, CNIH1, CNN2, CNNM3, CNOT9, CNP, CNPPD1, CNPY3, CNTNAP1, COA3,
COA7, COASY, COG4, COG8, COL18A1, COL26A1, COL9A3, COLGALT1, COMMD4, COMMD9, COPZ1, COQ7, COQ8A, COQ8B, CORO1C, CORO7, CORO7-PAM16, COTL1, COX15, COX19, COX7A2L, CP, CPD, CPLX2, CPN2,
CPPED1, CPSF4, CPT1A, CPTP, CRAT, CRCP, CREB3L2, CREB3L3, CREG1, CRELD1, CRIM1, CRKL, CRLF1, CRTC1, CRTC3, CRY2, CRYL1, CS, CSDE1, CSF1, CSK, CSNK1A1, CSNK1D, CSNK1E, CSNK1G2,
CSNK2A1, CSNK2A2, CSRP1, CTBP1, CTDP1, CTDSP1, CTIF, CTNNBIP1, CTNND1, CTNS, CTSA, CTSB, CTSD, CTSH, CWF19L1, CX3CL1, CXCL16, CYB561A3, CYB5B, CYB5R3, CYBC1, CYP2W1, CYP4F11, CYP4F3, CYP51A1,
CYTH1, D2HGDH, DAB2IP, DAG1, DAGLA, DAGLB, DAP, DAPK3, DBI, DBN1, DBNDD1, DBNL, DCAF11, DCAF16, DCAF7, DCP1A, DCTD, DCTN2, DCTN4, DCTN5, DCTPP1, DDAH1, DDB1, DDI2, DDIT4,
DDOST, DDR1, DDRGK1, DDX19A, DDX23, DDX3X, DDX42, DDX54, DDX6, DECR2, DEF8, DEGS1, DELE1, DENND1A, DENND6A, DENR, DEPP1, DERPC, DESI1, DFFA, DGAT1, DGAT2, DGCR2, DGKD, DHCR24,
DHCR7, DHFR2, DHODH, DHRS2, DHRS3, DHX33, DHX35, DHX37, DIAPH1, DIS3L2, DKC1, DLGAP4, DLST, DLX6, DMAC2, DMTN, DNAAF9, DNAJA3, DNAJB1, DNAJB12, DNAJB2, DNAJB6, DNAJC11, DNAJC22, DNAJC3,
DNAJC5, DNM2, DNMBP, DNMT1, DOHH, DOK4, DOLPP1, DOT1L, DPF2, DPH1, DPH2, DPM2, DPP9, DPY19L4, DPYSL2, DRAM1, DRG1, DRG2, DTD2, DTYMK, DUSP22, DUSP3, DUSP6, DUSP7, DUSP9,
DVL1, DYNC1LI2, DYNLL2, DYRK1A, E2F4, EAF1, EARS2, EBP, ECE1, ECHS1, EDA, EDEM3, EDF1, EEF2, EEF2K, EEFSEC, EEIG1, EFHC1, EFHD2, EFNA1, EFNA2, EFNA3, EFNA4, EFNA4-EFNA3, EGLN3,
EHD1, EHMT1, EIF1AD, EIF2B5, EIF2S1, EIF3B, EIF3I, EIF4B, EIF4EBP1, EIF4G1, EIF4H, EIF5, EIF5A, EIF6, ELAVL1, ELF3, ELMO2, ELOA, ELOF1, ELOVL1, ELOVL5, ELOVL6, ELP3, EMC1, EMD,
EMILIN1, EMP2, ENC1, ENO1, ENO2, ENPP1, ENSA, ENTPD6, EPAS1, EPCAM, EPDR1, EPHA2, EPHB4, EPN1, EPOP, EPS8L2, ERAL1, ERAP1, ERBB2, ERC1, ERCC2, ERF, ERG28, ERGIC1, ERLIN1,
ERLIN2, ERMP1, ERN1, ERO1A, ERP29, ESPN, ESRP2, ESRRA, ESYT1, ETNK2, ETS2, ETV4, ETV5, EXOC7, EXOSC2, EXOSC6, EXT2, EZR, F11R, FAABTP, FADD, FADS1, FADS2, FAF2, FAHD1,
FAM114A1, FAM117A, FAM131A, FAM168A, FAM168B, FAM199X, FAM209A, FAM20B, FAM219A, FAM234A, FAM234B, FAM32A, FAM3A, FAM53B, FAM89B, FAM8A1, FASN, FAXDC2, FBRS, FBRSL1, FBXL18, FBXL19, FBXL20, FBXO16, FBXO17,
FBXO2, FBXO21, FBXO31, FBXO44, FBXW5, FBXW8, FCF1, FCHSD2, FEM1A, FGA, FGD5-AS1, FGFR1, FGFR3, FGFR4, FGFRL1, FHIP2B, FITM2, FKBP10, FKBP14, FKBP1A, FKBP4, FKBP9, FKRP, FLNA, FLNB,
FLOT2, FLYWCH1, FN3KRP, FNBP1, FOXA3, FOXK1, FOXK2, FOXO1, FOXO3, FOXP1, FOXP4, FOXRED2, FRAS1, FRMD8, FSCN1, FSCN3, FSTL3, FTO, FURIN, FUT6, FZD4, FZD5, FZR1, G3BP2, G6PC1,
G6PC3, G6PD, GAA, GABPB1, GABPB1-IT1, GADD45A, GADD45B, GALM, GALNT2, GAMT, GANAB, GAS2L3, GATA4, GATAD2A, GATC, GATD1, GBF1, GCHFR, GCN1, GDE1, GDF1, GDF7, GDI1, GDI2, GDPD5,
GET4, GFER, GFPT1, GGA1, GGA2, GGA3, GGCX, GHDC, GIGYF1, GIGYF2, GINM1, GINS1, GIPC1, GIT1, GJB1, GJC2, GJD3-AS1, GLB1, GLG1, GLO1, GLT8D1, GLUD1, GLUL, GLYCTK, GLYR1,
GM2A, GMDS, GMEB2, GMPPB, GNA11, GNA12, GNAI2, GNB1, GNB1L, GNB2, GNG4, GNL3L, GNPNAT1, GNS, GOLGA2, GOLGA3, GORASP1, GOT1, GOT2, GPAT4, GPATCH8, GPC1, GPC6, GPD1, GPI,
GPR107, GPR157, GPR35, GPRC5C, GPS1, GPT2, GPX1, GPX2, GPX3, GRB2, GRB7, GREB1, GRINA, GRK6, GRPEL1, GRWD1, GSK3A, GSK3B, GSR, GSS, GSTCD, GTF2F1, GTF2H3, GTF3C1, GTF3C5,
GTPBP1, GUCD1, H1-0, H1-10, H2AX, H2AZ2, H6PD, HAAO, HACD2, HACD3, HACL2, HADHA, HAPSTR1, HAUS2, HCAR1, HCFC1, HDAC11, HDAC3, HDAC5, HDGF, HEATR3, HECTD1, HECTD3, HEPACAM, HES6,
HFE, HGH1, HGS, HGSNAT, HIC2, HIF1AN, HIGD1A, HIP1R, HIRA, HK2, HLA-B, HLA-E, HM13, HMG20B, HMGA1, HMGA2, HMGCL, HMGCR, HMGXB3, HMOX1, HNF1A, HNF4A, HNRNPAB, HNRNPK, HNRNPU,
HNRNPUL2, HNRNPUL2-BSCL2, HOOK2, HPCAL1, HS1BP3, HS1BP3-IT1, HS2ST1, HS3ST3B1, HS6ST1, HSBP1, HSD17B12, HSD17B7, HSD3B7, HSDL2, HSP90AA1, HSPA5, HSPA9, HSPG2, HTD2, HTT, HYAL1, HYOU1, IBA57, ICAM1, ICMT,
ID1, ID3, IER2, IER3, IFFO2, IFNAR1, IFNAR2, IFNAR2-IL10RB, IGDCC3, IGF1R, IGF2, IGF2BP1, IGF2BP2, IGF2R, IGFBP4, IGSF1, IL13RA1, IL17RA, IL17RE, IL1R1, IL1RAP, IL1RN, IL22RA1, IL4I1, IL4R,
IL6R, ILF3, ILRUN, IMP4, INAFM1, INCENP, INF2, ING5, INHBE, INIP, INKA2, INO80B-WBP1, INO80E, INPP5B, INPPL1, INTS1, INTS15, IP6K1, IRAK1, IRAK2, ISL2, ISM2, ISOC2, IST1, ISY1-RAB43,
ITGA2, ITGA6, ITGB2, ITGB5, ITM2C, ITPK1, ITPR2, ITPR3, IVD, JAGN1, JAK3, JMJD4, JPT2, JUN, JUP, KANK1, KANSL3, KAT2A, KAT5, KBTBD11-OT1, KCTD10, KCTD17, KCTD2, KCTD20, KCTD5,
KDELR1, KDELR2, KDM2A, KDM4A, KDM4B, KDM5C, KEAP1, KHK, KHNYN, KHSRP, KIAA0319L, KIAA0930, KIAA1191, KIAA1671, KIAA2013, KIDINS220, KIF11, KIF13B, KIF16B, KIF1C, KIF2C, KIFC3, KLB, KLF13, KLF16,
KLF6, KLHDC3, KLHL21, KLHL23, KLHL25, KLHL27, KMT2D, KPNA4, KPNA6, KPNB1, KREMEN1, KRI1, KXD1, KYAT1, LAMC1, LAMP1, LAMP2, LAMTOR1, LAPTM4A, LAPTM4B, LARP1, LARS2, LASP1, LCLAT1, LDB1,
LDHA, LDLR, LEMD2, LEPR, LEPROT, LETM1, LGALS3BP, LGMN, LGR4, LGR5, LHPP, LIMD2, LIMK1, LINC02866, LINC02976, LIPA, LITAF, LLGL1, LMAN1, LMAN2, LMAN2L, LMF2, LMNA, LMNB2, LMTK2,
LNPK, LONP1, LONP2, LOX, LOXL4, LPCAT1, LPCAT3, LPIN2, LRCH3, LRG1, LRIG1, LRIG2, LRP1, LRP11, LRP3, LRP5, LRPAP1, LRRC20, LRRC24, LRRC3, LRRC47, LRRC57, LRRC58, LRRC59, LRRC8A,
LRRC8B, LRRC8E, LRSAM1, LSG1, LSM14B, LSM4, LSS, LTAP1, LTB4R2, LTBR, LY6E, LYPLA2, LYRM7, LYZ, LZIC, LZTR1, LZTS2, MACROH2A2, MAD2L1, MAD2L2, MADD, MAEA, MAF1, MAFF, MAFG,
MAGT1, MAML1, MAN1A1, MAN1B1, MAN2A1, MAN2A2, MANEAL, MAOA, MAP1LC3B, MAP2K3, MAP2K7, MAP3K11, MAP3K3, MAP4, MAP4K4, MAPK1, MAPK14, MAPK3, MAPKAP1, MAPKAPK2, MAPKAPK3, MAPRE1, MAPRE2, MAPT, MARCHF6,
MARK2, MARK4, MASP1, MASP2, MAT1A, MAU2, MAVS, MAX, MAZ, MBD3, MBNL3, MBOAT7, MBP, MBTPS2, MCF2L, MCFD2, MCL1, MCM2, MCM4, MCRIP1, MCTS2, MED10, MED15, MED16, MED22,
MED29, MED9, MEGF8, MELTF, MESD, METTL2A, METTL6, MFN2, MFNG, MFSD12, MGAT1, MGAT4B, MGAT5, MGME1, MGRN1, MGST2, MGST3, MICALL1, MID1IP1, MIDEAS, MIDN, MIEF2, MIER2, MIGA1, MIMS2,
MINDY1, MIR3614, MIR4647, MKI67, MKNK2, MKRN2, MLEC, MLLT1, MLLT6, MLST8, MLXIP, MLXIPL, MMACHC, MMP11, MMP14, MMP15, MNT, MOB2, MOB3A, MOCOS, MON1B, MORN1, MPDU1, MPHOSPH8, MPI,
MPRIP, MPST, MPV17L, MPZL1, MREG, MRFAP1, MRFAP1L1, MRGBP, MRI1, MRM1, MRPL10, MRPL12, MRPL28, MRPL30, MRPL43, MRPL45, MRPL49, MRPS16, MRPS18A, MRPS18B, MRPS2, MRPS23, MRPS26, MRPS30, MRPS34,
MRTFA, MRTO4, MSL1, MSMO1, MSRB1, MTA2, MTAP, MTCH1, MTFP1, MTG1, MTG2, MTMR12, MTMR4, MTPAP, MTPN, MTR, MTSS2, MTTP, MUL1, MVB12B, MVD, MVK, MXD4, MXRA7, MXRA8,
MYADM, MYBBP1A, MYD88, MYDGF, MYH10, MYH9, MYO18A, MYO1C, MYO1D, MYO1E, MYOM3, MYORG, MYRF, MZT2A, NAA60, NACC1, NACC2, NADK, NAGA, NAGPA, NAP1L4, NAPA, NAT10, NAT14, NAT9,
NAXD, NBL1, NCBP2, NCKIPSD, NCLN, NCMAP, NCOA4, NCOR2, NCR3LG1, NCSTN, NDE1, NDEL1, NDFIP1, NDOR1, NDRG1, NDRG2, NDST1, NDUFA10, NDUFA6, NDUFC2, NDUFC2-KCTD14, NDUFS1, NECAB3, NECAP2, NECTIN2,
NEDD4L, NEDD8, NEDD8-MDP1, NEK6, NEK9, NELFB, NELFCD, NEO1, NEU1, NEU4, NF2, NFE2L1, NFIX, NFKBIB, NFKBIE, NFYA, NGEF, NHERF1, NHERF2, NHSL1, NHSL3, NIBAN2, NICN1, NID1, NINJ1,
NIP7, NIPA1, NIPSNAP1, NKIRAS2, NLE1, NMT1, NOB1, NOC2L, NOL4L, NOL6, NOL9, NOLC1, NOM1, NOMO1, NOMO2, NONO, NOP14, NOP9, NOTUM, NPC1L1, NPLOC4, NPTXR, NQO1, NR0B2, NR2F6,
NR5A1, NRBP1, NRM, NRSN2, NSF, NSMF, NT5C, NUB1, NUBP2, NUCB1, NUCKS1, NUDC, NUDCD3, NUDT16L1, NUDT19, NUDT21, NUDT3, NUMA1, NUP133, NUP155, NUP210, NUP43, NUP62, NUTF2, NXN,
OAF, OAZ1, OAZ2, OCLN, OGDH, OGFOD1, OGFOD2, OGFOD3, OGFR, OPA3, ORAI3, ORC2, ORC6, ORMDL3, OS9, OSBP, OSGIN1, OSMR, OSTM1, OTUB1, OTUD5, OVCA2, OXER1, OXSR1, P2RX4,
P2RX5-TAX1BP3, P2RY11, P2RY8, P3H1, P3H3, P3H4, P4HA2, P4HB, PACS1, PACSIN2, PACSIN3, PAFAH1B2, PAICS, PAIP2, PAK2, PAK4, PALM, PAM16, PAQR4, PAQR7, PAQR8, PARN, PARP10, PATJ, PBXIP1,
PC, PCBD1, PCBP4, PCSK6, PCSK9, PCTP, PCYOX1, PCYT2, PDAP1, PDCD11, PDCL, PDF, PDIA3, PDIA4, PDIA6, PDK2, PDLIM2, PDPK1, PDPR, PDRG1, PDXDC1, PDXK, PDXP, PEA15, PEBP1,
PEDS1, PEDS1-UBE2V1, PEF1, PEG10, PEG3, PEMT, PES1, PEX10, PEX14, PEX19, PEX26, PEX5, PFAS, PFDN1, PFKFB3, PFKFB4, PFKL, PGAM5, PGAP3, PGAP6, PGD, PGF, PGK1, PGM1, PGPEP1,
PGRMC1, PGRMC2, PHACTR4, PHAF1, PHAX, PHB1, PHC2, PHETA1, PHF13, PHF2, PHF5A, PI4K2A, PI4KB, PIAS4, PICK1, PIGQ, PIGS, PIGT, PIGU, PIK3IP1, PIK3R2, PIM3, PIN1, PINK1-AS, PIP4K2B,
PIP4P1, PISD, PITPNB, PKM, PKP3, PLA2G12A, PLA2G15, PLAC8, PLBD2, PLCG1, PLCXD1, PLEC, PLEKHA2, PLEKHA6, PLEKHB2, PLEKHJ1, PLEKHM2, PLIN2, PLIN3, PLLP, PLOD1, PLOD3, PLPBP, PLPP3, PLPP6,
PLXNA1, PLXNB1, PLXNB2, PLXND1, PMM1, PMPCA, PNKD, PNKP, PNPLA3, PNPO, POFUT1, POFUT2, POFUT4, POGLUT1, POLDIP2, POLDIP3, POLE3, POLR1A, POLR1E, POLR2C, POLR2D, POLR2E, POLR2I, POLR3A, POLR3D,
POMT1, POR, PPAN, PPAN-P2RY11, PPFIA3, PPIA, PPIB, PPIF, PPIL1, PPIL2, PPM1F, PPM1G, PPM1H, PPME1, PPP1CA, PPP1R11, PPP1R15A, PPP1R37, PPP2R1A, PPP2R5D, PPP3R1, PPP5C, PPP6R1, PPP6R3, PPT1,
PPT2, PPT2-EGFL8, PRDX1, PRDX2, PREB, PRELID2, PRELID3A, PREPL, PRKAB1, PRKACA, PRKAR1B, PRKAR2A, PRKCA, PRKCSH, PRKCZ, PRKDC, PRMT2, PRMT2IP, PRMT5, PRNP, PRORP, PRPF19, PRPF31, PRPF4, PRPS1,
PRR11, PRRC1, PRRC2B, PRRC2C, PRSS8, PRTG, PRXL2A, PRXL2B, PSAP, PSD4, PSEN1, PSKH1, PSMB2, PSMD13, PSMD3, PSMD5, PSMD7, PSME3, PSMF1, PSPH, PTBP1, PTCD1, PTCHD4, PTDSS1, PTDSS2,
PTGDR2, PTGES3, PTK7, PTMA, PTMS, PTP4A1, PTP4A2, PTP4A3, PTPA, PTPN1, PTPN11, PTPRF, PTPRN2, PTPRS, PTPRU, PTTG1IP, PUS10, PVR, PXDC1, PYCR1, PYCR2, PYGB, PYGO2, QNG1, QPCTL,
QPRT, QSOX1, QSOX2, R3HDM4, RAB11B, RAB11FIP3, RAB11FIP4, RAB17, RAB1A, RAB1B, RAB2B, RAB35, RAB3GAP1, RAB40C, RAB42, RAB43, RAB5C, RAB8A, RABL6, RAD23A, RAI1, RALB, RALBP1, RALGAPA2, RALY,
RAN, RANBP3, RANGAP1, RAP1GAP, RAP1GAP2, RAP2B, RAPGEF1, RARA, RASL10B, RASSF1, RASSF4, RASSF7, RAVER1, RBBP9, RBFOX2, RBM33, RBM38, RBM5, RBSN, RCAN3, RCC1, RCC1L, RCC2, RDH11, RDH13,
REEP2, REEP4, REEP6, REPIN1, RER1, RETREG2, RETREG3, RETSAT, REXO4, RFC1, RFFL, RFNG, RFWD3, RHBDD2, RHBDF2, RHOA, RHOB, RHOC, RHOF, RHOT2, RINL, RIPK4, RIT1, RMI2, RNASE4,
RNASEH1, RNASEK, RNASEK-C17orf49, RNF114, RNF121, RNF122, RNF126, RNF149, RNF166, RNF187, RNF213, RNF215, RNF216, RNF220, RNF24, RNF4, RNF40, RNF41, RNF43, RNF44, RNF5, RNFT2, RNPEPL1, RNPS1, ROGDI,
RPL10A, RPL28, RPL7L1, RPP14, RPRD1B, RPS10-NUDT3, RPS19, RPS19BP1, RPTOR, RPUSD1, RPUSD4, RRBP1, RREB1, RRM2, RRN3, RRP1, RRP1B, RRP36, RRP7A, RSAD1, RSKR, RSL1D1, RTF2, RTKN, RTL10,
RTN3, RTN4, RTN4RL2, RUNDC1, RUSF1, RXRA, S100A16, S1PR2, SACK1G, SACK1H, SAE1, SAMHD1, SAP30BP, SAPCD1-AS1, SAPCD2, SAR1A, SBF1, SBNO2, SCAMP2, SCAMP4, SCAMP5, SCARA3, SCARB1, SCARB2, SCARF2,
SCARNA13, SCARNA2, SCD, SCNN1A, SCO1, SCOC, SCRN1, SDC1, SDC4, SDE2, SDF4, SDHAF1, SDHAF2, SDHC, SEC11A, SEC14L1, SEC22B, SEC24C, SEC61A1, SEL1L, SELENOF, SELENOI, SELENOW, SEMA3B, SEMA3F,
SEMA3G, SEMA4B, SEMA4C, SEMA4G, SEMA6B, SEMA7A, SEPHS2, SEPTIN2, SEPTIN9, SERBP1, SERF2, SERINC1, SERINC2, SERINC3, SERINC5, SERP1, SERPINA1, SERPINA3, SERPINA4, SERPINA5, SERPINA7, SERPIND1, SERPINE1, SERPINF2, SERPINH1,
SESN2, SF1, SF3A3, SF3B5, SFT2D2, SFT2D3, SFXN1, SFXN5, SGPL1, SGSH, SGTA, SH3BGRL2, SH3BP4, SH3GL1, SH3GLB2, SHANK2, SHC1, SHC2, SHF, SHISA5, SHMT1, SHMT2, SHPK, SIDT2, SIGMAR1,
SIKE1, SIL1, SINHCAF, SIPA1L3, SIRAL2, SIRPA, SIRT2, SIRT6, SIX5, SKA1, SLC12A4, SLC12A7, SLC13A3, SLC13A5, SLC16A1, SLC16A3, SLC17A5, SLC17A9, SLC19A1, SLC19A3, SLC1A2, SLC1A4, SLC1A5, SLC20A1, SLC20A2,
SLC22A31, SLC22A7, SLC23A2, SLC25A1, SLC25A10, SLC25A11, SLC25A22, SLC25A25, SLC25A30, SLC25A38, SLC25A39, SLC25A42, SLC25A44, SLC25A47, SLC26A1, SLC26A11, SLC26A2, SLC26A6, SLC27A1, SLC27A4, SLC29A1, SLC29A4, SLC2A1, SLC2A10, SLC2A3,
SLC2A4, SLC2A4RG, SLC2A6, SLC2A8, SLC31A1, SLC35A2, SLC35A3, SLC35B2, SLC35B4, SLC35D1, SLC35D2, SLC35E1, SLC35E2B, SLC35E3, SLC35F2, SLC35F5, SLC35F6, SLC35H1, SLC37A4, SLC38A1, SLC38A10, SLC38A12, SLC38A2, SLC38A3, SLC38A5,
SLC38A7, SLC39A1, SLC39A11, SLC39A13, SLC39A14, SLC39A7, SLC39A9, SLC41A3, SLC43A1, SLC43A2, SLC44A2, SLC46A1, SLC47A1, SLC50A1, SLC52A2, SLC5A6, SLC5A9, SLC60A2, SLC66A1, SLC66A2, SLC67A2, SLC6A11, SLC6A8, SLC6A9, SLC7A1,
SLC7A2, SLC7A5, SLC7A6, SLC9A3, SLC9A3-OT1, SLCO2B1, SLCO4A1, SMARCB1, SMARCC1, SMARCD1, SMCHD1, SMCR8, SMG1, SMG5, SMG6, SMG7, SMG9, SMIM3, SMIM7, SMO, SMOC1, SMPD4, SMYD5, SNAP47, SNAPC2,
SND1, SNHG10, SNHG32, SNHG7, SNORC, SNRNP200, SNRPD3, SNU13, SNW1, SNX12, SNX22, SNX27, SNX33, SNX8, SOAT1, SOAT2, SOD2, SORBS1, SORBS3, SORD, SORT1, SOX12, SOX13, SOX9, SP1,
SP5, SPAG9, SPATA2L, SPC24, SPCS3, SPECC1L, SPECC1L-ADORA2A, SPG7, SPHK1, SPIN1, SPINDOC, SPNS1, SPON2, SPOP, SPOUT1, SPPL2A, SPPL2B, SPR, SPRING1, SPRYD3, SPSB1, SPSB3, SPTBN1, SPTLC2, SPTSSA,
SQSTM1, SRC, SREBF1, SREBF2, SRF, SRP9, SRPRA, SRPRB, SRRM2, SRXN1, SSBP3, SSC4D, SSNA1, SSR1, SSR2, SSR3, ST3GAL1, ST3GAL2, ST6GAL1, ST6GALNAC4, ST6GALNAC6, STARD3, STARD7, STAT2, STAT3,
STAT6, STAU1, STC2, STEAP3, STEEP1, STIM1, STIMATE, STIMATE-MUSTN1, STIP1, STK11, STK25, STK35, STK4, STK40, STMN3, STOM, STRADA, STRN4, STT3B, STX10, SULT2A1, SUMF2, SUMO3, SUN1, SUN2,
SUPT16H, SUPT4H1, SUPT6H, SURF4, SURF6, SUSD6, SWAP70, SYNGR2, SYS1, SYS1-DBNDD2, SYT7, SYVN1, SZRD1, TAB1, TAB3, TACO1, TAF13, TAF8, TAFA5, TAFAZZIN, TAMALIN, TAOK2, TAPBP, TAPT1, TAX1BP3,
TBC1D10B, TBC1D13, TBC1D14, TBC1D16, TBC1D20, TBC1D22A, TBC1D24, TBC1D2B, TBC1D4, TBC1D5, TBC1D9B, TBL2, TCAF1, TCIM, TEAD3, TECPR2, TEF, TELO2, TERF2IP, TEX2, TEX261, TF, TFAM, TFAP4, TFDP2,
TFE3, TFR2, TFRC, TGFA, TGFBI, TGFBR2, TGFBR3, TGIF2, TGIF2-RAB5IF, TGM2, TGOLN2, THBS1, THEM6, THOC5, THRAP3, TIGD5, TIMCC, TIMM10B, TIMM13, TIMM29, TIMM44, TIMM50, TIMP2, TIMP3, TINAGL1,
TIPE1, TK1, TKFC, TLCD3A, TLE3, TLE5, TM4SF1, TM9SF2, TM9SF4, TMBIM1, TMBIM6, TMED1, TMED10, TMED3, TMED4, TMED5, TMED7, TMED7-TICAM2, TMED8, TMED9, TMEM101, TMEM106A, TMEM109, TMEM115, TMEM120B,
TMEM121, TMEM127, TMEM129, TMEM132A, TMEM140, TMEM141, TMEM14B, TMEM14C, TMEM161A, TMEM164, TMEM170A, TMEM181, TMEM184A, TMEM184B, TMEM192, TMEM198, TMEM201, TMEM209, TMEM214, TMEM222, TMEM245, TMEM248, TMEM250, TMEM254, TMEM259,
TMEM263, TMEM33, TMEM37, TMEM41A, TMEM43, TMEM45B, TMEM50A, TMEM51, TMEM59, TMEM59L, TMEM62, TMEM63A, TMEM63B, TMEM87A, TMEM87B, TMEM9, TMEM94, TMEM97, TMEM98, TMOD3, TMPRSS12, TMSB10, TMT1A, TMT1B, TMUB1,
TMUB2, TMX2, TMX4, TNFAIP3, TNFRSF10B, TNFRSF10D, TNFRSF12A, TNFRSF14, TNFRSF19, TNFRSF1A, TNIP1, TNK2, TNPO2, TNPO3, TNRC18, TNS1, TNS3, TOB2, TOLLIP, TOM1, TOM1L2, TOMM20, TOMM34, TOMM40, TOMM40L,
TOP3A, TOR1A, TOR1AIP1, TOR1B, TOR3A, TOR4A, TP53, TP53INP2, TPD52L2, TPI1, TPM3, TPM4, TPRG1L, TPRN, TPST2, TRABD, TRAF2, TRAF4, TRAF7, TRAFD1, TRAM2, TRAPPC3, TRIB1, TRIB3, TRIM11,
TRIM25, TRIM35, TRIM4, TRIM44, TRIM56, TRIM65, TRMT61A, TRNP1, TRPC4AP, TRRAP, TRUB2, TSC22D1, TSKU, TSN, TSPAN14, TSPAN17, TSPAN3, TSPAN31, TSPAN4, TSPAN9, TSPYL1, TSR2, TSSK6, TTC1, TTC38,
TTC7A, TTLL12, TTLL4, TTYH3, TUBB, TWF2, TWNK, TXLNA, TXN2, TXNDC12, TXNDC15, TXNDC5, TXNIP, TYRO3, TYSND1, U2AF2, UBA2, UBAC2, UBAP1, UBE2D3, UBE2E1, UBE2G1, UBE2G2, UBE2I, UBE2L3,
UBE2M, UBE2N, UBE2O, UBE2R2, UBE2Z, UBE3C, UBFD1, UBN1, UBTF, UBXN6, UGDH, UGGT1, UGT2B10, UNC119B, UNC13B, UNC13D, UNC45A, UNG, UPF1, UQCC1, URB1, URGCP, URGCP-MRPS24, URM1, USP22,
USP36, USP40, USP5, USP7, VAC14, VAMP3, VAMP8, VANGL1, VAPB, VASN, VASP, VAT1, VAV2, VCF1, VCL, VCP, VDAC1, VEGFA, VHL, VKORC1, VMA21, VMA22, VOPP1, VPS25, VPS26B,
VPS37D, VPS39, VPS41, VPS4A, VPS53, VWA1, WARS1, WASF2, WBP1, WBP1L, WBP2, WDFY1, WDR1, WDR12, WDR26, WDR45B, WDR48, WDR5, WDR59, WDR77, WDR81, WDR82, WDR83OS, WFS1, WIPF2,
WWP2, WWTR1, XBP1, XPNPEP3, XPO5, XPO7, XPOT, XTBD1, XXYLT1, XYLB, XYLT2, YEATS2, YIF1B, YIPF2, YIPF3, YIPF4, YIPF5, YIPF6, YKT6, YPEL2, YPEL5, YWHAB, YWHAG, ZC3H4, ZC3H7B,
ZC3HAV1, ZC3HAV1L, ZCCHC3, ZDHHC18, ZDHHC20, ZDHHC24, ZDHHC5, ZDHHC7, ZDHHC8, ZDHHC9, ZFAND3, ZFHX3, ZFP36L2, ZFYVE27, ZIM2, ZMAT2, ZMAT5, ZMIZ1, ZMYND19, ZNF121, ZNF219, ZNF3, ZNF316, ZNF362, ZNF395,
ZNF444, ZNF500, ZNF503, ZNF512B, ZNF542P, ZNF552, ZNF556, ZNF598, ZNF609, ZNF687, ZNF689, ZNF696, ZNF710, ZNF724, ZNF764, ZNF768, ZNF775, ZNF784, ZNF787, ZNRD2, ZNRF1, ZSWIM1, ZSWIM9, ZYX
